Gene set: protein geranylgeranylation (GO:0018344)
Species: Drosophila melanogaster
Database: FlyEnrichr library GO Biological Process GeneRIF
Set type: genes linked to the term through PubMed papers that mention both

Genes (12):
- Coq2 (Coenzyme Q biosynthesis protein 2)
- Ggamma1 (G protein gamma subunit 1)
- kuk (kugelkern)
- Lam (Lamin)
- Lkb1 (Lkb1 kinase)
- Pde6 (Phosphodiesterase 6)
- pk (prickle)
- Rab1 (Rab1)
- Rab11 (Rab11)
- Ras85D (Ras oncogene at 85D)
- temp (tempura)
- Vang (Van Gogh)
